# Apc

Organism: Mus musculus
Source: miEAA, miRTarBase mature

microRNAs (4):
mmu-miR-143-5p mmu-miR-26a-5p mmu-miR-30e-5p mmu-miR-425-5p
